Gelatinase (GEL)
Therapeutic Target Database, patented-recorded target

Gene: MMP2; MMP9
Synonyms: Matrix metalloproteinase GEL; Gelatinase B; Gelatinase A; Collagenase IV; CLG4
Class: Peptidase
Function: A proteolytic enzyme that allows a living organism to hydrolyse gelatin into its sub-compounds (polypeptides, peptides, and amino acids) that can cross the cell membrane and be used by the organism. It is not a pepsin.

Drugs by highest clinical status
Patented: PMID29130358-Compound-Figure15(8) (inhibitor); PMID29130358-Compound-Figure14(5) (inhibitor); PMID29130358-Compound-Figure14(6) (inhibitor); PMID29130358-Compound-Figure9(1) (inhibitor); PMID29130358-Compound-Figure15(7) (inhibitor)
